OC-314
Homo sapiens, Harmonizome dataset Sanger Dependency Map Cancer Cell Line Proteomics

cell line derived from Ovarian Carcinoma Metastasis (Cell Model Passports, SIDM00220)

Link: https://cellmodelpassports.sanger.ac.uk/passports/SIDM00220
Set type: cell line
Association: gene-cell line associations by differential expression of genes across cell lines
Measurement: protein expression by mass spectrometry

Higher abundance (98):
- ADGRG6 (adhesion G protein-coupled receptor G6)
- AHCTF1 (AT-hook containing transcription factor 1)
- ANKRD2 (ankyrin repeat domain 2)
- APOL2 (apolipoprotein L2)
- BCL2L12 (BCL2 like 12)
- BET1 (Bet1 golgi vesicular membrane trafficking protein)
- BYSL (bystin like)
- C1orf122 (chromosome 1 open reading frame 122)
- CDC42BPB (CDC42 binding protein kinase beta)
- CENPF (centromere protein F)
- CEP104 (centrosomal protein 104)
- COA4 (cytochrome c oxidase assembly factor 4 homolog)
- CROCC (ciliary rootlet coiled-coil, rootletin)
- CTNNAL1 (catenin alpha like 1)
- CXorf38 (chromosome X open reading frame 38)
- CYCS (cytochrome c, somatic)
- DDRGK1 (DDRGK domain containing 1)
- DFFA (DNA fragmentation factor subunit alpha)
- DPY30 (dpy-30 histone methyltransferase complex regulatory subunit)
- EXOSC10 (exosome component 10)
- FTH1 (ferritin heavy chain 1)
- FTL (ferritin light chain)
- FXN (frataxin)
- GATC (glutamyl-tRNA amidotransferase subunit C)
- GCC2 (GRIP and coiled-coil domain containing 2)
- GLS (glutaminase)
- GTF2I (general transcription factor IIi)
- HAUS7 (HAUS augmin like complex subunit 7)
- HMGN1 (high mobility group nucleosome binding domain 1)
- HMGN5 (high mobility group nucleosome binding domain 5)
- HMMR (hyaluronan mediated motility receptor)
- HSPD1 (heat shock protein family D (Hsp60) member 1)
- ISCA2 (iron-sulfur cluster assembly 2)
- KIF4A (kinesin family member 4A)
- KNSTRN (kinetochore localized astrin (SPAG5) binding protein)
- L1CAM (L1 cell adhesion molecule)
- LAD1 (ladinin 1)
- LAMP2 (lysosome associated membrane protein 2)
- LOC105369747 (uncharacterized LOC105369747)
- LSM3 (LSM3 homolog, U6 small nuclear RNA and mRNA degradation associated)
- MANF (mesencephalic astrocyte derived neurotrophic factor)
- MED30 (mediator complex subunit 30)
- MORF4L1 (mortality factor 4 like 1)
- MPZL1 (myelin protein zero like 1)
- MRPL54 (mitochondrial ribosomal protein L54)
- MRPS18A (mitochondrial ribosomal protein S18A)
- MYL6 (myosin light chain 6)
- MYO18A (myosin XVIIIA)
- NCOR2 (nuclear receptor corepressor 2)
- NDUFA8 (NADH:ubiquinone oxidoreductase subunit A8)
- NDUFC2 (NADH:ubiquinone oxidoreductase subunit C2)
- NEK5 (NIMA related kinase 5)
- NENF (neudesin neurotrophic factor)
- NFU1 (NFU1 iron-sulfur cluster scaffold)
- NHS (NHS actin remodeling regulator)
- NUP62 (nucleoporin 62)
- PDSS2 (decaprenyl diphosphate synthase subunit 2)
- PLEKHA4 (pleckstrin homology domain containing A4)
- POLR2E (RNA polymerase II, I and III subunit E)
- PPME1 (protein phosphatase methylesterase 1)
- PRDX3 (peroxiredoxin 3)
- PTTG1IP (PTTG1 interacting protein)
- RABGGTA (Rab geranylgeranyltransferase subunit alpha)
- RANBP2 (RAN binding protein 2)
- RANGAP1 (Ran GTPase activating protein 1)
- RBM25 (RNA binding motif protein 25)
- RCN3 (reticulocalbin 3)
- RHOA (ras homolog family member A)
- RPLP2 (ribosomal protein lateral stalk subunit P2)
- RPP30 (ribonuclease P/MRP subunit p30)
- SACK1D (scaffolding CK1 anchoring protein D)
- SAFB (scaffold attachment factor B)
- SCG2 (secretogranin II)
- SHB (SH2 domain containing adaptor protein B)
- SIPA1L3 (signal induced proliferation associated 1 like 3)
- SLC39A10 (solute carrier family 39 member 10)
- SLC7A1 (solute carrier family 7 member 1)
- SNRPC (small nuclear ribonucleoprotein polypeptide C)
- SPAG5 (sperm associated antigen 5)
- STX4 (syntaxin 4)
- SUGT1 (SGT1 assembly cochaperone of MIS12 kinetochore complex)
- TIMM13 (translocase of inner mitochondrial membrane 13)
- TIMM8B (translocase of inner mitochondrial membrane 8 homolog B)
- TMEM9 (transmembrane protein 9)
- TMF1 (TATA element modulatory factor 1)
- TNFRSF10A (TNF receptor superfamily member 10a)
- TOMM6 (translocase of outer mitochondrial membrane 6)
- TPM1 (tropomyosin 1)
- TPM3 (tropomyosin 3)
- TPR (translocated promoter region, nuclear basket protein)
- TPX2 (TPX2 microtubule nucleation factor)
- TRIP10 (thyroid hormone receptor interactor 10)
- TRIP11 (thyroid hormone receptor interactor 11)
- TSLIG2 (tRNA splicing ligase complex subunit 2)
- TXNDC12 (thioredoxin domain containing 12)
- TXNDC15 (thioredoxin domain containing 15)
- XTBD1 (XRN2 binding domain containing 1)
- YJU2 (YJU2 splicing factor homolog)

Lower abundance (98):
ABCB6 ABCF1 ABLIM1 ADD3 ADRM1 APIP APOL4 ARF6 ATAD5 BAD BRIX1 C1D CCDC175 CCDC7 CCNT1 CDS2 CHMP1B CLPTM1 COX6C CPSF3 DDB1 EPB41L1 EPS8 ERGIC3 FASTKD4
FILIP1L GNAO1 GOLGA3 GTF3C5 HSD3B1 HSPA6 IDH3G KHDRBS1 KLF13 LBR LMCD1 LOC100129636 LOC105373349 LOC442389 LRRC20 LSM6 MADD MAN2C1 MAX MECR MEF2B MFAP1 MIR513A1 MROH2B MRPL22
NDUFA12 NDUFB11 NUCKS1 NUCLEOLINP2 PBRM1 PPP1CC PPP6C PSMG3 PURB RAB35 RB1 RBBP5 RBMX RFFL RPL15 RPL3 RPL34 RPL37A RPL7A RPP25 RPS15 SAFB2 SAP18 SAR1B SCAMP4
SCML2 SDR39U1 SMAD5 SPCS3 SRRT SUDS3 SUMO1 TBC1D13 TBCD TBK1 TECPR2 TGM3 TMEM41B TRA2B TRAPPC1 TRDN TRIM23 TRMT61B TTC19 TXNL4A UBE2G1 ZCCHC3 ZFP91
